response to serotonin
Rattus norvegicus, Gene Ontology annotations

Any process that results in a change in state or activity of a cell or an organism (in terms of movement, secretion, enzyme production, gene expression, etc.) as a result of a serotonin stimulus.

Identifier: GO:1904014
Parent terms: is a response to monoamine; is a response to oxygen-containing compound
Child terms with annotated genes: cellular response to serotonin (6)
Aspect: biological process
Evidence codes: IDA direct assay

Genes annotated directly (1):
- Gnao1 (G protein subunit alpha o1): involved in, IDA PMID:9732414

Further genes annotated to more specific terms (6):
Gad1 Htr2b Mbd2 Nrg1 Srd5a1 Tgm2
